Compound: PD010535
Species: Homo sapiens
Database: Probes & Drugs

Targets (5):
- BRAF (B-Raf proto-oncogene, serine/threonine kinase): biochemical pActivity 8.3
- EGFR (epidermal growth factor receptor): biochemical pActivity 8.59
- MAP1LC3B (microtubule associated protein 1 light chain 3 beta): biochemical pActivity 5.36
- RAF1 (Raf-1 proto-oncogene, serine/threonine kinase): biochemical pActivity 8.05
- REP: biochemical pActivity 4.81
